Organism: Sus scrofa
Source: Gene Ontology annotations
Aspect: biological process
Evidence codes: IEA electronic annotation

Genes annotated directly (1):
- SLC7A10 (solute carrier family 7 member 10): involved in, IEA

GO term: positive regulation of synaptic transmission, glycinergic
Any process that activates or increases the frequency, rate or extent of glycinergic synaptic transmission. Glycinergic synaptic transmission is the process of communication from a neuron to another neuron across a synapse using the neurotransmitter glycine.
Identifier: GO:0060094
Synonyms: positive regulation of glycinergic synaptic transmission
Parent terms: is a positive regulation of synaptic transmission; is a regulation of synaptic transmission, glycinergic
Regulates: positively regulates synaptic transmission, glycinergic
